Organism: Mus musculus
Source: miEAA, GO Annotations indirect mature

microRNAs (61):
mmu-miR-1195, mmu-miR-122-5p, mmu-miR-125a-5p, mmu-miR-125b-5p, mmu-miR-136-5p, mmu-miR-141-3p, mmu-miR-149-5p, mmu-miR-15a-5p, mmu-miR-181a-5p, mmu-miR-188-3p, mmu-miR-188-5p, mmu-miR-1903, mmu-miR-1928, mmu-miR-1930-5p, mmu-miR-1931, mmu-miR-19b-3p, mmu-miR-200a-3p, mmu-miR-203-3p, mmu-miR-204-5p, mmu-miR-211-5p, mmu-miR-221-3p, mmu-miR-222-3p, mmu-miR-26a-5p, mmu-miR-297b-3p, mmu-miR-301b-3p,
mmu-miR-3057-3p, mmu-miR-3060-3p, mmu-miR-3064-3p, mmu-miR-3065-5p, mmu-miR-3089-5p, mmu-miR-30e-5p, mmu-miR-329-3p, mmu-miR-340-5p, mmu-miR-343, mmu-miR-345-5p, mmu-miR-3473c, mmu-miR-34b-5p, mmu-miR-351-5p, mmu-miR-362-3p, mmu-miR-376c-3p, mmu-miR-3970, mmu-miR-466a-3p, mmu-miR-466d-3p, mmu-miR-466e-3p, mmu-miR-466f-3p, mmu-miR-466i-3p, mmu-miR-466m-3p, mmu-miR-466o-3p, mmu-miR-467g, mmu-miR-509-5p,
mmu-miR-541-5p, mmu-miR-669f-3p, mmu-miR-669m-3p, mmu-miR-670-5p, mmu-miR-693-5p, mmu-miR-742-3p, mmu-miR-7a-5p, mmu-miR-7b-5p, mmu-miR-804, mmu-miR-880-3p, mmu-miR-9-5p

microRNA set: retina layer formation (GO:0010842)
